Organism: Homo sapiens
Source: Enrichr library GTEx Tissues V8 2023
Set type: genes expressed above or below average in a tissue or tissue sample
Resource: https://gtexportal.org/home/

Up-regulated or higher (100):
- SMIM17 (small integral membrane protein 17)
- MAGEL2 (MAGE family member L2)
- SCG2 (secretogranin II)
- UNC5D (unc-5 netrin receptor D)
- CIMIP5 (ciliary microtubule inner protein 5)
- RAB3C (RAB3C, member RAS oncogene family)
- TACR3 (tachykinin receptor 3)
- HCRTR2 (hypocretin receptor 2)
- NAP1L5 (nucleosome assembly protein 1 like 5)
- BSX (brain specific homeobox)
- SEZ6L (seizure related 6 homolog like)
- NGB (neuroglobin)
- RPE65 (retinoid isomerohydrolase RPE65)
- LRAT (lecithin retinol acyltransferase)
- PRDM12 (PR/SET domain 12)
- PEG10 (paternally expressed 10)
- GABRA3 (gamma-aminobutyric acid type A receptor subunit alpha3)
- GRIK1 (glutamate ionotropic receptor kainate type subunit 1)
- DIRAS3 (DIRAS family GTPase 3)
- CENPVL3 (centromere protein V like 3)
- CNGB1 (cyclic nucleotide gated channel subunit beta 1)
- FEZF1 (FEZ family zinc finger 1)
- RTP5 (receptor transporter protein 5 (putative))
- MC3R (melanocortin 3 receptor)
- TUBB3 (tubulin beta 3 class III)
- MAGEE2 (MAGE family member E2)
- NXPH1 (neurexophilin 1)
- SLC6A11 (solute carrier family 6 member 11)
- PABPC1L2A (poly(A) binding protein cytoplasmic 1 like 2A)
- CSMD3 (CUB and Sushi multiple domains 3)
- TMEM17 (transmembrane protein 17)
- KNCN (kinocilin)
- PNMA5 (PNMA family member 5)
- DLX1 (distal-less homeobox 1)
- GRM7 (glutamate metabotropic receptor 7)
- QRFPR (pyroglutamylated RFamide peptide receptor)
- PEG3 (paternally expressed 3)
- SOX11 (SRY-box transcription factor 11)
- VSTM5 (V-set and transmembrane domain containing 5)
- GLRA2 (glycine receptor alpha 2)
- SYT6 (synaptotagmin 6)
- GMNC (geminin coiled-coil domain containing)
- FNDC9 (fibronectin type III domain containing 9)
- VWC2L (von Willebrand factor C domain containing 2 like)
- HAP1 (huntingtin associated protein 1)
- KCNE5 (potassium voltage-gated channel subfamily E regulatory subunit 5)
- ECE2 (endothelin converting enzyme 2)
- B4GAT1 (beta-1,4-glucuronyltransferase 1)
- ZBTB8B (zinc finger and BTB domain containing 8B)
- PCDH11Y (protocadherin 11 Y-linked)
- SLC17A6 (solute carrier family 17 member 6)
- ADCY8 (adenylate cyclase 8)
- ZCCHC12 (zinc finger CCHC-type containing 12)
- DNER (delta/notch like EGF repeat containing)
- B3GAT2 (beta-1,3-glucuronyltransferase 2)
- TMEM196 (transmembrane protein 196)
- ACHE (acetylcholinesterase (Yt blood group))
- SOX1 (SRY-box transcription factor 1)
- GSX1 (GS homeobox 1)
- GAD1 (glutamate decarboxylase 1)
- LRRC55 (leucine rich repeat containing 55)
- LUZP2 (leucine zipper protein 2)
- TMEM255A (transmembrane protein 255A)
- TMEM35A (transmembrane protein 35A)
- GPR45 (G protein-coupled receptor 45)
- ANKRD34C (ankyrin repeat domain 34C)
- FOXB1 (forkhead box B1)
- GNG4 (G protein subunit gamma 4)
- PCDH19 (protocadherin 19)
- HDC (histidine decarboxylase)
- PABPC1L2B (poly(A) binding protein cytoplasmic 1 like 2B)
- GPR179 (G protein-coupled receptor 179)
- CALCR (calcitonin receptor)
- C1orf87 (chromosome 1 open reading frame 87)
- GRIN3A (glutamate ionotropic receptor NMDA type subunit 3A)
- C10orf105 (chromosome 10 open reading frame 105)
- CALB2 (calbindin 2)
- CALY (calcyon neuron specific vesicular protein)
- WDR49 (WD repeat domain 49)
- SOX14 (SRY-box transcription factor 14)
- CLEC19A (C-type lectin domain containing 19A)
- GABRG3 (gamma-aminobutyric acid type A receptor subunit gamma3)
- PMCH (pro-melanin concentrating hormone)
- INPP5F (inositol polyphosphate-5-phosphatase F)
- GABRQ (gamma-aminobutyric acid type A receptor subunit theta)
- VAT1L (vesicle amine transport 1 like)
- PRDM13 (PR/SET domain 13)
- GNG2 (G protein subunit gamma 2)
- OPRK1 (opioid receptor kappa 1)
- CXXC4 (CXXC finger protein 4)
- CRHBP (corticotropin releasing hormone binding protein)
- ADCYAP1 (adenylate cyclase activating polypeptide 1)
- NPSR1 (neuropeptide S receptor 1)
- RND2 (Rho family GTPase 2)
- AIRE (autoimmune regulator)
- GABRG1 (gamma-aminobutyric acid type A receptor subunit gamma1)
- LHX5 (LIM homeobox 5)
- PNMA2 (PNMA family member 2)
- HCRT (hypocretin neuropeptide precursor)
- SCOC (short coiled-coil protein)

Set: Brain - Hypothalamus Male 40-49
